SH3RF3-AS1
Homo sapiens, Enrichr library lncHUB lncRNA Co-Expression

Set type: genes whose expression correlates most with the named gene across public RNA-seq samples
Resource: https://amp.pharm.mssm.edu/lnchub/

Genes (100):
ACE, AMPD2, ANKRD60, ARHGEF9, ARK2C, B4GAT1, BEX1, C14orf132, CACNA1C, CACNA2D1, CAMK4, CCDC184, CCDC3, CDH22, CDIP1, CDK5R2, CDS2, CELF3, CHGA, CHRM4, CHRNA3, CHST7, CPT1C, CTIF, DBH,
DBX1, DDC, DNAJB5, DNAJC18, DPP6, DUSP26, EHD3, ELFN1, FAIM2, FAM163A, FAM163B, FOXN1, GAS6, GP1BB, GRID1, GRIK5, HABP4, HAND1, HDAC4, HIC1, JAM3, KCNH2, KCNK9, KHDRBS3, KIF26A,
LIX1L, LMO1, LRFN2, MAPRE2, MLLT11, NAP1L5, NEUROD4, NKX2-4, NLRP1, NOVA2, NYAP1, PAX1, PCBP3, PDZD8, PGAP4, PKD1, PLPP7, PLTP, PNMA8A, PNMA8B, PPP2R5B, PRLHR, PRSS16, PRUNE2, PTPRN,
RAB3C, RGS4, RUNDC3A, RUSC2, SARM1, SCN4B, SEPTIN5, SH3RF3, SLC18A2, SLC6A5, SLC7A14, SLC8A3, SLIT3, SMG6, SOBP, TCF4, TERF2IP, TMEM145, TMEM198, TMEM204, TMOD1, TRPC1, TSPAN18, TSTD2, ZNF25
